LOXOPROFEN TRANS ALCOHOL
Homo sapiens, Probes & Drugs

Targets (4):
- MT-CO1 (mitochondrially encoded cytochrome c oxidase I): biochemical pActivity 6.3
- MT-CO2 (mitochondrially encoded cytochrome c oxidase II): biochemical pActivity 6.52
- PTGS1 (prostaglandin-endoperoxide synthase 1): biochemical pActivity 6.42
- PTGS2 (prostaglandin-endoperoxide synthase 2): inhibitor; biochemical pActivity 6.52
